Gene set: inferior temporal gyrus, left, bank of mts
Species: Homo sapiens
Database: Harmonizome dataset Allen Brain Atlas Adult Human Brain Tissue Gene Expression Profiles
Set type: tissue
Association: gene-tissue associations by differential expression of gene across tissues
Measurement: gene expression by microarray

High expression (16):
LIPH, NPPA, MGP, DCDC2, FREM3, LTK, PKD2L1, C9orf40, PYDC2, SLC22A10, BHMT, TSPOAP1, GYPB, SFTA1P, PDZD2, AHR

Low expression (46):
GAL3ST3 DHX34 LINC01144 PNPLA2 CD14 LGALS12 ASPSCR1 IRF1 RFNG HSBP1L1 METTL4 FUT7 VESTAR FAM131C PRRX1 LOC441528 PLAUR CTRL KCNG4 GPHB5 SLC22A20P INSL4 REEP4 THOC6 NR0B2
PRSS22 PTGER1 TMEM214 GLB1L LGALS9 TP53 C11orf16 PLA2G2D FGF6 TYMP IGLL1 GPR157 TAS2R50 SLC16A5 ZNF581 OR2AG2 GMPR ZNF668 OXT HAP1 DND1P2
